# FOXB2 (forkhead box B2)

Organism: Homo sapiens
Source: ChEA3 tissue library, pancreas
Content: genes co-expressed with the factor in samples of this tissue

Co-expressed genes (300):
TRAV29DV5 IGKV2-30 GOLGA8O IGLV2-8 CLEC10A RP11-62H7.3 GYPB TRAV13-1 HBZ KIR2DS2 IGLV5-45 IGLL5 SASH3 TNMD KRT72 LIPN C1DP5 HBM NME8 IGHV3-15 KIR2DP1 GYPA PTPRCAP TBX21 IGLV1-51
IFNG IGKV1D-27 RASSF2 IGKV2D-28 RASSF3 ERG CCL14 HBB NKG7 IGLV1-47 IKZF1 IGHE AHSP C9orf153 AC104389.1 TAGAP FTH1P22 STK17B PIK3R5 EVI2B GVINP1 RCSD1 GIMAP1 FCGR3A GIMAP7
GZMB RXFP2 STK10 BPGM ARHGAP25 IGKV1-39 RP11-849F2.7 C19orf38 CEACAMP3 PPP1R2P1 IGHV4-39 HCK TYROBP SIGLEC17P CRYBB1 IFIT1B ARHGEF6 SLA TRGC1 HCLS1 CLEC4G FABP4 FHDC1 ZNF831 TRAV26-1
RP11-582E3.4 CA1 C1orf115 NCKAP1L CYTIP OMD GZMH SPTA1 TAFA1 GYPC CD52 RP11-347C12.9 KLRC4-KLRK1 LAIR2 PHOSPHO1 MATK PPP1R16B IRF8 TCP11L2 PREX2 GIMAP6 GLYATL1B KIR2DL3 LSP1 IRF4
TRAK2 GIMAP5 NRN1 GNLY GIMAP4 SNX20 DOCK8 ABI3 MSX2P1 ZNF75A AL078584.1 IGHV3-7 CLECL1 CD2 CD48 H2AC20 TNF IGKV2-29 LCP1 APOBEC3H CLEC3B MBNL3 RP11-1094M14.8 H2AC16 IGHV1-46
RPS27 PRKCH AL135791.1 H2BC14 NFATC3 NFATC2 BCL11B TRGJ1 TRGJ2 CD37 TRAF3IP3 GNGT2 TXLNB TRAV16 RPS15AP27 TRGV4 GZMA TIFAB AKNA CEACAM21 DOCK2 RUBCNL IL16 CD3E TRBV10-2
LHX6 BTBD6P1 SNCA VPREB3 ZEB1 H4C13 BCL6B HBG2 SLC22A10 SNX29P1 ZCCHC7 SNRPCP16 TRBJ2-7 FGFBP2 PROK2 SP140 MRPS31P2 MED28P3 IGKV2-28 H1-3 LILRA1 LILRA4 CX3CR1 CTB-133G6.1 MYO1G
KLF1 PIK3CG CD247 PTPN6 SIGLEC9 CD5L LCP2 TRIM10 CCR5 SMAP2 CYRIA TCL1A RPL19 FAM107A HBA2 CTC-554D6.1 PNRC1 PKLR HNRNPA3P6 TRAT1 CD244 MYO1F RP11-543P15.1 CAV3 PREX1
IGKV1D-33 FECH AIF1 RIPOR2 ZEB2 RAC2 MMP8 GPSM3 FGR NCR3 ARL11 ABCD2 AC013264.1 SKAP1 IGLV3-16 EPB42 TNFSF8 NHSL2 CCDC69 HMGN1P18 UTF1 AC093106.6 HBA1 AC020550.7 ECSCR
SPI1 THEMIS GAPT IGKV1-33 MNDA GIT2 PALMD AC079325.6 C1orf162 AC021106.1 YOD1 CASP1 ADGRE3 FNBP1 CD53 APBB1IP FCRL6 ICAM3 MBD2 BTLA C11orf21 LY86 BCL2 WAS MPO
DCAF12 UBASH3A TRBV29-1 MXI1 RP11-618P17.4 UTS2 JAML GIMAP2 IKZF3 HSPA12B RP11-1212A22.8 FAM78A ZNF366 BCL2L2-PABPN1 CISH PTPN22 CEACAM3 TRGV2 DTHD1 TIPE2 APOBEC3G PTPRC LST1 CLEC4C ARHGAP9
TRAC RP11-819M15.1 AC084219.2 FUT7 FASLG KLF2 HBD DYNC1I2P1 CXCR1 CH17-262H11.1 DUX4L29 ALAS2 SH2D2A AC009541.1 GNA14 RP11-434H6.2 RP4-641G12.3 DUX4L28 CLDN25 NHERF2 IGKV1D-43 RP11-498E11.2 RP11-686D22.10 MOB3A MEFV
